Relations of Homo sapiens PPP5D1P in curated interaction databases, through Pathway Commons

PPP5D1P interacts with DUSP8 (BioGRID) [PMID 27432908].